# Endothelial Cell Of High Endothelial venule - Large Intestine

Organism: Homo sapiens
Source: Enrichr library HuBMAP ASCTplusB augmented 2022
Set type: marker genes of a cell type
Resource: https://hubmapconsortium.github.io/ccf-asct-reporter/

Genes (101):
- RP11-287D1.3
- RP11-293G6__B.8
- RP11-270M14.1
- RP11-281O15.2
- RP11-288K12.1
- RP11-271C24.3
- RP11-272M24.2
- RP11-272J7.6
- RP11-290D2.5
- RP11-292K15.1
- RP11-290L7.5
- RP11-281B1.2
- RP11-288D15.1
- RP11-286H14.4
- RP11-284H12.1
- RP11-293B7.1
- RP11-291C6.1
- RP11-287J9.1
- RP11-274B21.12
- RP11-290O12.1
- RP11-289A15.1
- RP11-293I14.2
- RP11-290I21.2
- RP11-272G22.3
- RP11-288H12.3
- RP11-282M16.1
- RP11-288G3.4
- RP11-286B5.1
- RP11-291O7.1
- RP11-272G22.1
- RP11-274B21.5
- RP11-291H24.1
- RP11-292I17.1
- RP11-292K15.2
- RP11-286N22.8
- RP11-28P17.3
- RP11-290L1.6
- RP11-290L1.4
- RP11-291L19.1
- RP11-290H9.2
- RP11-274E6.1
- RP11-286H14.2
- RP11-272G22.2
- RP11-281J9.1
- RP11-274B21.13
- RP11-290L1.7
- RP11-294C11.3
- RP11-274J15.2
- RP11-288G3.3
- RP11-270B14.1
- RP11-284L19.1
- MADCAM1 (mucosal vascular addressin cell adhesion molecule 1)
- RP11-285A15.1
- RP11-272L13.4
- RP11-288C17.1
- RP11-271K11.1
- RP11-292B8.2
- RP11-294C11.1
- RP11-272P10.3
- RP11-274E7.2
- RP11-294C11.10
- RP11-287F9.1
- RP11-28B23.1
- RP11-288E14.2
- RP11-282M24.1
- RP11-293F5.8
- RP11-285M22.2
- RP11-271K11.5
- RP11-290L7.3
- RP11-274E7.1
- RP11-289K10.1
- RP11-281H11.2
- RP11-288C17.3
- RP11-271K11.6
- RP11-274B18.3
- RP11-274B21.2
- RP11-28O3.1
- RP11-284B18.3
- RP11-293B20.2
- RP11-281O15.5
- RP11-293D9.2
- RP11-270L13.1
- RP11-289I10.2
- RP11-293A21.2
- RP11-274B21.1
- RP11-270F18.2
- RP11-273P3.1
- RP11-290P14.2
- RP11-293K19.1
- RP11-289E15.1
- RP11-270C12.3
- RP11-289I10.3
- RP11-281P11.1
- RP11-286H14.1
- RP11-283C24.2
- RP11-274B21.4
- RP11-272L13.2
- RP11-291L22.9
- RP11-294C11.11
- RP11-274B21.3
- RP11-281O15.7
